STK40 human kinase ARCHS4 coexpression
Homo sapiens, Enrichr library ARCHS4 Kinases Coexp

Set type: genes whose expression correlates most with the named gene across public RNA-seq samples
Resource: http://amp.pharm.mssm.edu/archs4

Genes (299):
DENND4B, EFHD2, NCF1C, TLR8, GMIP, MYD88, RAB5C, PROK2, FFAR2, SECTM1, ITM2B, CSF3R, EGLN2, MAPKAPK2, PTAFR, CORO1A, RELT, NCF2, PBX2, LITAF, CYBC1, HLA-C, ARHGAP27, NOD2, TLR2,
SBNO2, MBD6, SLC15A3, HK3, FOXO4, FRAT1, DPEP2, CD68, SMAP2, LLNLF-173C4.2, CXCR2, KLF13, MAP3K11, PLCB2, MAP2K3, SLC46A2, MYO9B, PHC2, SLC45A4, MAP3K3, DOK3, TMEM127, AC018755.18, TOM1, CCDC88B,
TNFRSF1B, APBB1IP, LRP10, TFEB, P2RY13, SH3BP5L, TREML3P, RP11-206L10.2, GRN, MAN2B1, STAT5B, ARAP1, RNPEPL1, FAM157A, TLR4, FHOD1, RNF19B, LILRB2, ABTB1, ITGAX, NCF1B, GAA, CTDSP1, RAB43, IL6R,
FCGR3B, TYROBP, WIPF1, EHBP1L1, ZNF710, TGFB1, AMPD2, ITGB2, NFKB2, CDC42SE1, NCF4, ZYX, ARRB2, MGAT1, EVI2B, PACSIN2, SLC43A2, STAT6, HCAR2, SIGLEC14, SIRPB1, PPP1R9B, IKBKG, CSK, MOB3A,
SIRPB2, KCNQ1, CD300LB, AKNA, TWF2, PTPN6, LYN, CSF2RB, ZDHHC18, ARHGEF1, ARHGAP30, DCAF15, NINJ1, ADGRE3, ZNF865, MED15, GRB2, NLRC4, PPP6R1, R3HDM4, PLEKHM2, ABCD1, MNDA, TSC22D4, HRH2,
TAGLN2, IL17RA, RASGRP4, MBOAT7, CCR1, PLEKHO2, STXBP2, FCGR3A, ELL, PREX1, CCR3, NADK, SIRPA, BCL3, RASSF5, FBRS, S1PR4, PXN, WAS, PILRA, GLT1D1, SAP25, C19orf38, ARHGEF2, MED25,
SUN2, ATG16L2, OAZ1, STX11, TNIP1, FPR1, SIPA1, GNB2, GPSM3, OR52K3P, XPO6, LSP1, YPEL3, BCL6, NBEAL2, PSAP, OSCAR, TNFRSF14, TCIRG1, CFP, PKN1, FGD3, PLEKHO1, SLC11A1, MPEG1,
FMNL1, CYTH4, AQP9, UNC13D, ARHGAP9, CSNK1G2, SH3BP1, VSIR, SIGLEC5, GNAI2, ADGRE2, TLN1, SH3BP2, ATP2A3, CHST15, PSTPIP1, LFNG, USF2, HLA-A, ZNF316, ARHGAP45, MMP25, NPL, ADAM8, EHD1,
SIGLEC9, FPR2, RXRA, THEMIS2, TYMP, RHOG, UPF1, WDR81, FRAT2, KDM6B, SLC6A6, LGALS9, LCP1, MYO1F, FKBP8, SLC12A9, UNC93B1, PTPRJ, GRK2, RGS19, ADGRE1, LRCH4, PACS1, RAPGEF1, RNF166,
FGR, RGS14, TYK2, VAV1, AP5B1, TMEM140, RIN3, PIK3CD, COTL1, FLOT2, ARHGAP4, ADGRG3, ADGRE5, NFAM1, LILRB3, LILRA1, TNFAIP2, CD4, RAB35, FERMT3, TRAPPC14, ALOX5, VASP, PRKCD, HLA-B,
RARA, MSN, ABCA7, RASSF2, CEBPB, OGFR, FAM78A, TNFRSF10C, TRIM25, CXCR1, PPM1M, CYTH1, PHOSPHO1, HCLS1, CEACAM3, ANXA11, IMPDH1, LRRC25, PRMT2IP, SHKBP1, PIK3R5, CYBA, CTSS, GRK6, LILRA6,
FCGRT, C5AR1, TNFRSF1A, DNM2, TFE3, RP4-669L17.8, TREM1, ICAM3, SNAI3, IFI30, WDTC1, HCK, PPP1R12C, DYSF, RPS6KA1, DHX34, JAML, FAM53B, HLA-E, PPP1R18, LAPTM5, NCF1, ZBTB7B, MSRB1
